M.drpp
Caenorhabditis elegans, WormBase anatomy annotations

Post-embryonic cell of pedigree M.drpp.

Identifier: WBbt:0007176
Parent terms: is a post-embryonic cell; is a body wall muscle cell from M lineage; is a DLR muscle

Genes expressed here (4):
- hlh-8 (Twist-related protein): WBPaper00003174
- let-381 (Forkhead box protein F): WBPaper00036106
- lin-12 (lin-12/Notch intracellular domain): WBPaper00002277
- fozi-1 (Formin-homology and zinc finger domains protein 1): WBPaper00028855
